Gene set: NCIH2452
Species: Homo sapiens
Database: Harmonizome dataset DepMap CRISPR Gene Dependency
Description: Pleural Mesothelioma, Biphasic Type cell line (Cancer Dependency Map)
Link: https://depmap.org/portal/cell_line/ACH-000092
Set type: cell line
Association: gene-cell line associations by sensitivity of cell line to gene knockdown
Measurement: relative cell proliferation

Genes (282):
NFAT5, PKN1, GNG12, RAB2A, CAB39L, NFIC, BSDC1, KDELR2, KLHL9, FNDC5, ALG9, LRRC46, MACIR, PRR15L, NPC1, B4GALT5, SFT2D3, KDM4A, CDYL, GSDMC, RCAN3, MAP2K3, IL2, IL21, KRCC1,
OSBPL7, SEL1L, JMJD4, SP6, MIDEAS, SERINC2, TBX21, PTPN18, CLHC1, MYOZ2, TPCN1, KRT19, TMEM125, WDR35, MAFK, MYL4, LHX2, KPNA6, KLHL10, OR8S1, FXYD4, UCP1, OSM, C4orf51, BTBD2,
DENND5B, SLC30A7, FAP, ZNF239, ARL8B, ZNF792, AZIN2, GPSM2, DYNLT5, TEKT2, ANKRD26, HIP1R, B2M, ACER1, RETSAT, ALG12, NFE2L1, DNAJC13, KBTBD13, LRCH1, MON2, IL36G, SECISBP2L, CGGBP1, FAM167B,
ZNF341, PAK2, CEP19, C1QL2, MGRN1, TBKBP1, AMIGO1, SUN2, RAB25, SERPINC1, TRIM54, ARL8A, SLC35A2, EXOC7, IL36A, AUP1, KRTAP29-1, KRT35, CAGE1, SLC26A11, IQCE, ABCA10, KRT31, MRC1, GDAP2,
BEST4, DNAJC7, ZDHHC5, DNAJC16, PSAP, MYD88, IL6ST, TTC17, HAPLN4, EEIG1, ZNFX1, KRT15, ATRN, GKN2, MGAT4A, STX1A, UBE2G2, MPDU1, EMC10, CDRT15L2, MTF1, PGCKA1, GAST, KRTAP9-8, SERPIND1,
VCAN, KRTAP9-9, DPM1, SCRN2, TGIF1, CEP250, SMOX, PIK3CB, CCDC121, FAM220A, DPM2, NXPH1, APOBR, VAPA, HAP1, ARHGEF12, TTLL9, TRAPPC13, SPTLC2, ZNF213, EVI5, DOCK7, FAAH, SLPI, B3GLCT,
CYP7A1, SIAH3, ENDOU, OC90, TMUB2, KDF1, OCLN, UBE2J1, NKD1, HOXD12, KRTDAP, VDR, DENND4A, BTBD16, RFX8, TAS2R9, EBI3, GRHPR, FAM20B, TNNT2, ARID3C, NPAP1, CREM, ICA1, MAPK14,
JTB, PPP2R5B, FTMT, AGBL5, OR10G3, GPR3, TCEA3, GHSR, GGA1, AMER3, DERL2, ATG4C, CFAP144, PLA2G12A, PEBP1, ZNF263, CDC25B, GPR12, KRTAP4-5, UVRAG, GHDC, KLC1, ZNF619, SPATC1, BLTP2,
CDH2, TMEM161A, PI4KB, RECQL, ETFRF1, APOD, ST6GAL2, WDR47, TRAPPC2L, FRG2C, THAP7, GJB6, ARID5A, AP5S1, AKNA, CALU, DAPL1, CCDC106, IL17B, PTGER1, KRTAP4-4, VWDE, KNCN, ATG9A, PLSCR5,
TANK, TRIM36, PHF20, FFAR1, DPM3, SPCS1, ZFAND4, TMEM182, HPDL, HMOX1, HPN, TMEM72, SPNS1, SOAT2, DNAJC19, TSPAN1, L3MBTL1, B3GAT3, TAS2R16, THSD7A, OR52E8, GRB14, TRIO, KHDC1L, GFRA4,
PURB, DRG2, VIT, KLF17, DNAJC3, FZD3, FBXO41, ALLC, EXTL2, UBTD1, UGT3A2, IFT38, ARHGEF11, LAD1, IL12B, GARIN1B, LCE1B, AGO2, MGST2, RWDD2B, GYG1, DCAF15, SYNPO2, STOX1, STEAP4,
AGO3, EOMES, CHAT, GJB1, TCF7, EXOC8, RBM43
